N-glycan processing
Saccharomyces cerevisiae S288C, Gene Ontology annotations

The conversion of N-linked glycan (N = nitrogen) structures from the initially transferred oligosaccharide to a mature form, by the actions of glycosidases and glycosyltransferases. The early processing steps are conserved and play roles in glycoprotein folding and trafficking.

Identifier: GO:0006491
Synonyms: N-linked glycoprotein maturation
Parent terms: is a glycoprotein biosynthetic process; part of protein N-linked glycosylation
Child terms with annotated genes: endoplasmic reticulum N-glycan trimming (1)
Aspect: biological process
Evidence codes: IBA biological aspect of ancestor; IDA direct assay; IGI genetic interaction; IMP mutant phenotype

Genes annotated directly (6):
- KRE2 (alpha-1,2-mannosyltransferase KRE2): involved in, IMP PMID:1495972
- MNN14 (Mnn14p): involved in, IGI with MNN4 PMID:28101612
- ROT2 (glucan 1,3-alpha-glucosidase ROT2): involved in, IDA PMID:16373354; IMP PMID:16373354; IBA
- MNN1 (alpha-1,3-mannosyltransferase MNN1): involved in, IMP PMID:8146181
- GTB1 (Gtb1p): involved in, IDA PMID:16373354; IMP PMID:16373354; IBA
- KTR3 (mannosyltransferase KTR3): involved in, IGI with KRE2 PMID:9182588; IGI with KTR1 PMID:9182588

Complexes and other annotated entities (1):
- Glucosidase II complex: involved in, IDA PMID:16373354

Further genes annotated to more specific terms (1):
CWH41
